ZNF24 (zinc finger protein 24)
Homo sapiens, ChEA3 tissue library, adipose

Content: genes co-expressed with the factor in samples of this tissue

Co-expressed genes (300):
CEP120, BNIP2, ZNF84, CASD1, AFTPH, ATF2, CEP57, PCMTD1, MFSD8, RASA2, SENP6, MAP3K2, METTL14, AGTPBP1, TRMT13, ZDHHC17, CCNT2, DNAJB14, UFL1, KRR1, PKN2, ZBTB33, FOXN2, DPP8, OXR1,
SEPSECS, FBXO3, FHIP2A, CEP44, ATE1, ZC3H11A, CGGBP1, ZBTB44, ZDHHC21, THUMPD1, ZNF25, ZBTB1, PRKAR1A, TTC33, MBTD1, BTAF1, NAA16, DCUN1D4, PPM1A, EXOC5, ANGEL2, GABPA, ODR4, YTHDC2, MYNN,
CCDC50, ZNF33A, ZNF441, SERINC1, ZNF354C, CD2AP, SACM1L, CD46, CCDC186, CPSF6, RBM26, ARL5A, RAB33B, PJA2, SF3B1, PIKFYVE, G2E3, GPBP1, TENT2, ZMYM6, CCDC39, BCLAF1, CSDE1, USP12, USP47,
HCFC2, ZMYND11, PAXBP1, PPWD1, SNRNP48, ZBTB11, MYSM1, FAR1, KTN1, ARPP19, PRP4K, ITCH, USPL1, PEX1, LIG4, RBAK, FBXL3, CRBN, SLK, PPP4R3B, TIA1, ZRANB2, RELCH, LBR, APPL1,
KAT2B, TASOR, KRIT1, ATP6V1C1, CDV3, CUL5, CPNE3, ZKSCAN8, ZNF224, TTC14, ZNF12, ZNF680, SLU7, PHF10, U2SURP, SREK1IP1, CYLD, NR3C1, PGGT1B, ZNF615, ZNF770, THAP12, POLI, TMEM168, RB1CC1,
OTUD6B, MIS18BP1, ZNF655, PLEKHF2, ALG10B, SLC25A36, SOCS4, SETD7, NBN, SKAP2, REV1, ZNF181, PTAR1, KLHL28, ANAPC4, RMND5A, RNF138, CERT1, TFAM, HECA, ZNF107, PTPN4, ACBD5, STAM2, APPBP2,
TAF9B, SCAF11, SRSF11, DCP2, TM9SF3, RNF19A, DDX17, DENND11, SAMD8, CBR4, FYTTD1, KATNBL1, SMC5, RP11-488L18.4, LMBRD2, SENP7, DDX59, CMTR2, PRPF40A, CPED1, ZNF736, ARHGAP19, ZNF326, PCMTD2, MAPK8,
NR2C1, FBXO38, OGT, ITSN2, TUBE1, CEPT1, FPGT, IKZF5, HP1BP3, RNF170, ZMAT1, NR1D2, RNF180, SLC25A40, DYNC1LI2, RNF146, UBXN4, RBL2, TSLIG2, KMT5B, SH3GLB1, TMEM106B, THOC1, ZBTB41, SLC35A3,
MATR3, TSNAX, RAB3GAP2, FCHO2, PTPN11, MTF2, PDS5A, SMAD5, TRMT1L, TARBP1, PRKAA1, STX7, ATG14, TBC1D15, LRRCC1, RSBN1, C9orf72, ZNF449, PRKACB, RABL3, MGAT4A, ZBTB14, LRRC40, RFC1, ANKRD49,
C11orf58, ABCA5, FSD1L, EFCAB14, KLHL24, SPAG9, ZMYM5, HBP1, NAB1, PUS10, MKLN1, SGK3, PDCD6IP, DENND1B, TBL1XR1, FAM8A1, ZNF350, MARCHF7, KLF3, ZBTB6, ARB2A, N4BP2L2, LTN1, ZNF75D, DDHD2,
CD164, ENPP4, PNISR, FRA10AC1, GXYLT1, WWP1, TAPT1, IQCB1, RNASEL, UCHL5, GHR, MDFIC, ARHGAP29, FUBP1, KLHDC1, PCGF5, RP11-835E18.4, CYBRD1, ANKIB1, RNPC3, PPP2R5C, AKAP11, ATG2B, RMP64, ABHD13,
NEK7, PDIK1L, SLC10A7, DICER1, DNAJC24, ZNF136, ASPH, ZHX1, NUDT12, ZNF540, CCDC14, RP11-632K20.7, PIK3C2A, DHX40, NAPEPLD, SMARCAD1, YTHDC1, ZBTB26, ERCC5, YIPF6, SPIN1, ZNF10, AC013461.1, PAPOLA, GTPBP10
